GO term: positive regulation of hippo signaling
Species: Sus scrofa
Database: Gene Ontology annotations
Description: Any process that activates or increases the frequency, rate or extent of hippo signaling.
Identifier: GO:0035332
Synonyms: positive regulation of hippo signaling pathway
Parent terms: is a regulation of hippo signaling; is a positive regulation of intracellular signal transduction
Regulates: positively regulates hippo signaling
Aspect: biological process
Evidence codes: IBA biological aspect of ancestor; IEA electronic annotation; ISS sequence or structural similarity

Genes annotated directly (1):
- SOX11 (SRY-box transcription factor 11): involved in, ISS; IEA

Genes annotated directly: involved in, IBA (5):
PTPN21, SCHIP1, PTPN14, FRMD6, FRMD1

Genes annotated directly: involved in, IEA (6):
- AARS1 (alanyl-tRNA synthetase 1)
- ARRDC3 (arrestin domain containing 3)
- DLG5 (discs large MAGUK scaffold protein 5)
- PRP4K (pre-mRNA processing factor kinase PRP4K)
- TIAL1 (TIA1 cytotoxic granule associated RNA binding protein like 1)
- ZDHHC18 (zinc finger DHHC-type palmitoyltransferase 18)
